RNVU1-14 (Homo sapiens): relations recorded in curated interaction databases

RNVU1-14 interacts with TRIM25 (BioGRID) [PMID 29117863].